Gene list: Autosomal dominant intermediate Charcot-Marie-Tooth disease type F ORPHA:352670
Species: Homo sapiens
Database: Enrichr library Orphanet Augmented 2021
Set type: genes associated with a disease
Resource: http://www.orphadata.org/

Genes (101):
ABL2 ACAP2 AKT3 ANGPT1 ANKRD50 AP1S2 ARHGAP22 ARHGAP31 ARSB ASAP1 ATP10D BACH1 BASP1 BCAT1 BMP2K BNC2 BST1 CCDC88A CEP170 CHST11 CHSY1 CLIC4 CNRIP1 CNTLN COL8A2
CORO1C CYBRD1 DAB2 DENND5A DOCK11 DOCK4 DSE EPB41L3 EVI5 FAR1 FBN2 FEZ2 FMNL3 GNB4 GNG11 HLX HOOK3 HYCC1 INSYN2B KCTD12 KCTD20 LHFPL2 LPCAT2 LRRK2 MCTP1
MRAS MRC2 MSN NAV1 NEXN NRIP3 OGFRL1 OSBPL8 OSTM1 PLA2G4A PPIP5K2 PPM1F PRKD3 PTX3 QKI RAB31 RAB32 RAB34 RHOQ RIMKLB RNF217 RP2 S1PR3 SGTB SLC8A1
SLFN12 SNX18 SPARC SPART SRGAP2B SRGAP2C STARD8 STK32B SUSD5 TAOK1 TCF4 TGFBR1 TLR4 TNFAIP6 TRPS1 TSHZ3 TTL VCAN VIM WASHC4 WDFY3 WDR41 WIPF1 ZEB2 ZFYVE16
ZNF426
